# Jacobsen Syndrome

Organism: Danio rerio
Source: Alliance of Genome Resources disease annotations
Evidence codes: IEA electronic annotation

A chromosomal deletion syndrome that is characterized by growth retardation, psychomotor retardation, distinctive facial features, skeletal abnormalities, and isoimmune thrombocytopenia that has material basis in deletion of terminal chromosome 11q.

Associated genes (4):
- fez1 (fasciculation and elongation protein zeta 1 (zygin I)): implicated via orthology, IEA based on Unc-76 (Dme)
- fez2b (fasciculation and elongation protein zeta 2b): implicated via orthology, IEA based on Unc-76 (Dme)
- jam3a (junctional adhesion molecule 3a): implicated via orthology, IEA based on Jam3 (Mmu)
- jam3b (junctional adhesion molecule 3b): implicated via orthology, IEA based on Jam3 (Mmu)

Identifier: DOID:0111723
Synonyms: 11q23 deletion disorder; 11q deletion disorder; 11q deletion syndrome; 11q terminal deletion disorder; chromosome 11q deletion syndrome; Jacobsen distal 11q deletion syndrome
Parent terms: is a chromosomal deletion syndrome; is a thrombocytopenia
